# Tonsil-L2-DC4

Organism: Homo sapiens
Source: Enrichr library Azimuth 2023
Set type: marker genes of a cell type
Resource: https://azimuth.hubmapconsortium.org/

Genes (9):
NID1, CSF3R, ETV3L, MARCO, FCGR3A, P2RY13, SLAMF8, MYCL, RGS18
